Organism: Rattus norvegicus
Source: Gene Ontology annotations
Aspect: biological process
Evidence codes: IDA direct assay; IEA electronic annotation; IMP mutant phenotype; ISO sequence orthology; ISS sequence or structural similarity

Genes annotated directly (10):
- Hcrt (hypocretin neuropeptide precursor): involved in, IDA PMID:16141395
- Enpp7 (ectonucleotide pyrophosphatase/phosphodiesterase 7): involved in, ISO
- Pds5a (PDS5 cohesin associated factor A): involved in, ISS; ISO
- Mapk15 (mitogen-activated protein kinase 15): involved in, IMP PMID:9891064
- Gtpbp4 (GTP binding protein 4): involved in, ISS; ISO
- Terf1 (telomeric repeat binding factor 1): involved in, ISO
- Slfn9 (schlafen family member 9): involved in, ISO
- Inppl1 (inositol polyphosphate phosphatase-like 1): involved in, IMP PMID:12933696
- Tp53 (tumor protein p53): acts upstream of or within, ISO
- Hmgb1 (high mobility group box 1): involved in, IDA PMID:18191612

Genes annotated directly: involved in, IEA; ISO (5):
Atr, Gmnn, Rad17, Tspyl2, Wapl

Further genes annotated to more specific terms (7):
Atg7, Cdt1, Timeless, Lig3, Tipin, Dynll1, Fbxo5

GO term: negative regulation of DNA replication
Any process that stops, prevents, or reduces the frequency, rate or extent of DNA replication.
Identifier: GO:0008156
Synonyms: down regulation of DNA replication; down-regulation of DNA replication; downregulation of DNA replication
Parent terms: is a regulation of DNA replication; is a negative regulation of DNA metabolic process
Regulates: negatively regulates DNA replication
Child terms with annotated genes: negative regulation of DNA-templated DNA replication (9)
